Relations of Homo sapiens TYMSOS in curated interaction databases, through Pathway Commons

TYMSOS interacts with APP (BioGRID) [PMID 21244100]; CCNDBP1 (IntAct/BioGRID) [PMID 25416956]; CIT (BioGRID) [PMID 31586073]; FHL3 (IntAct/BioGRID) [PMID 25416956]; KHDRBS2 (IntAct/BioGRID) [PMID 25416956]; KPRP (BioGRID) [PMID 33961781]; KRTAP10-3 (BioGRID) [PMID 25416956]; KRTAP10-5 (IntAct/BioGRID) [PMID 25416956]; KRTAP10-8 (IntAct/BioGRID) [PMID 25416956]; KRTAP10-9 (IntAct/BioGRID) [PMID 25416956]; MDFI (IntAct/BioGRID/HPRD) [PMID 16189514, 25416956]; MDM2 (BioGRID) [PMID 33961781]; PPY (BioGRID) [PMID 33961781]; PRNP (IntAct/BioGRID) [PMID 18482256]; TGM3 (BioGRID) [PMID 33961781].